HSF5 (heat shock transcription factor 5)
Homo sapiens, ChEA3 tissue library, lymphatic

Content: genes co-expressed with the factor in samples of this tissue

Co-expressed genes (300):
POU5F1P6, RBBP8P1, NONOP2, KRT8P34, FAM197Y6, AANAT, CTD-2262B20.1, ZNF284, PSMD10P1, RP5-1073F15.1, IGKV1D-16, RPS3P2, MIPEPP1, PIWIL2, RP4-673D20.5, RP11-383F6.1, CHST10, RP11-544M22.3, AC006195.2, CTB-10G5.1, CYCSP32, MTNR1B, AC062016.2, RP11-109M19.4, TBX4,
AP000662.9, RP11-573M3.3, NDUFA8P1, IFNA5, TRAJ17, ARFGEF2, SDHDP2, RP11-142L1.3, MYL12BP2, RPL26P35, AC016894.1, KLF3P1, RP11-829H16.5, MKI67P1, EIF2S2P5, MTND4P23, AC013267.1, PXT1, RP11-883G10.1, RP11-417N10.5, LTV1P1, UPF3AP3, RP1-223H12.5, TUBB4BP2, RP11-378G13.2,
CTD-2623N2.3, FAM221B, OR52U1P, RP11-807E13.2, TRAJ30, GS1-124K5.10, CYCSP55, PRMT8, HMGN1P36, RP11-428L21.2, PPM1D, RP11-30L15.4, CLN6, RP11-491H9.4, MTND3P1, RP11-708L7.9, RPL23AP35, CRYGS, TRAJ4, CTC-512J12.7, CTBP2P4, ART1, TLK1, AL590762.11, GH1,
LHX4, AC010522.1, RPS4XP14, AP001258.5, UBE2CP2, RP11-212D19.5, ZNF92, NUBP1, AMBN, RPL34P6, BNIP3P27, GPR25, RP3-391O22.3, BCLAF1P2, RP3-342P20.2, RPS20P15, PAIP1P1, ZNF519P4, NECAP1, VRTN, CD84, RP11-684B2.3, RP11-77K12.7, RP11-420K14.3, PTH2R,
CTBP2P6, AL132640.1, RP11-588L15.1, STX8P1, ARHGAP19-SLIT1, RP11-314N13.10, RP11-300D11.3, CCDC62, FAM228A, RP11-46H11.2, AMT, RP11-29H23.5, RP11-718B12.5, OR10AE1P, EBAG9P1, RP4-631H13.6, RP11-792A8.3, VILL, SLC18A1, NUCLEOLINP1, OR7E128P, SAXO4, MYL7, RPS17P5, RP11-96O20.4,
RP11-545M17.2, CH17-60O17.11, IGHVII-44-2D, SUN3, CYP2B7P, GDPD4, SMTNL1, ENPP7P8, AL355480.2, GIT1, BCL2L12, HNRNPA1P3, CTD-2349B8.1, CTD-3116E22.6, IGKV1D-27, PNLIPP1, NDUFB5P1, OR8S1, MGAT4EP, HNRNPA1P53, FTLP10, AC011742.3, SNRPGP4, RPL35P2, GAPDHP62,
RPS15AP10, CEP192, RP11-114G11.3, IGKV3D-20, AL353662.1, CLDN20, RP4-604A21.1, CLEC9A, RP11-15P13.1, TMED11P, CHRNB3, RPL12P18, RP11-383J24.2, ACRBP, RUBCN, RAB7B, CTHRC1P1, CADM4, FITM1, RP11-267N12.2, DNAI3, TRAJ8, RP11-322D14.1, RHOT1, CTC-308K20.4,
RP11-438J1.1, PLSCR2, FAM197Y2, RP11-478C6.4, RPL7AP10, RP11-1109M24.14, FAM193A, ASLP1, RP11-428G5.7, RBMY2FP, IGSF9B, ZNF681, PABPC1P3, ZBTB21, SKIC2, CNBD2, AC079248.1, MAPK6P3, CDH10, HMX3, KCTD18, AC008522.1, ASB14, KDM7A, RP11-406H23.5,
RP11-668G10.2, RP5-837O21.2, DCT, TRAJ10, NDUFB8P2, RP11-423E7.1, RP1-37M3.8, RP1-27O5.3, FRMD7, ZNF365, FOXI3, RP11-182I10.1, AMD1P4, RP11-692M12.5, CARINH, RP11-457M11.6, NSRP1P1, ZG16, AC107081.1, SRSF12, DPPA3, AKR1D1, AGGF1P8, RP11-401N16.2, TDRD12,
CTB-20D2.1, RP11-712B9.6, HNRNPA3P15, RP11-386I23.1, C10orf95, RP11-368M16.3, SLC22A9, AC138645.1, SLC60A1, PPP1R13B, AL645728.1, FAM197Y8, MTCO2P2, AC005752.10, P2RX3, DDX31, OR7A17, PABPC1P1, ZCCHC7, SETP6, AC073657.1, RP11-807C20.2, AC008746.5, RLIMP1, CT55,
BBIP1, ZIK1P1, C11orf87, OFCC1, COX7CP1, ALOX12P1, FAM9B, KRT8P46, TRAV8-6, FOXF1, RP1-272E8.1, PABPC1L2A, AP1S3, RGS17P1, TRAJ3, ZNF815P, AL596220.1, RP11-483G21.3, TATDN3, HMGB1P14, DUSP28, ZSCAN10, AC074141.3, UGT8, ECT2L,
TARM1, MTND4P9, TRAV5, ZFP69B, RPL32P3, CNTN6, SDCBPP1, RP11-253I19.4, FRAT1, SLC5A5, RP11-92K2.2, ZNF180, HMGN1P3, AL356289.1, RP13-130D24.1, TPM4P1, INSL3, ZNF416, RP3-468K18.6, RP3-437C15.1, KRR1P1, PPP1R27, RP11-166O4.4, NSD3, PNPLA5
